Organism: Homo sapiens
Source: miEAA, NPInter mature

microRNAs (14):
hsa-miR-101-3p, hsa-miR-1238-3p, hsa-miR-129-5p, hsa-miR-3064-3p, hsa-miR-3065-3p, hsa-miR-3160-3p, hsa-miR-3184-3p, hsa-miR-4300, hsa-miR-542-3p, hsa-miR-573, hsa-miR-634, hsa-miR-6504-3p, hsa-miR-665, hsa-miR-920

microRNA set: SYS1
